Transcription factor: Nfic (nuclear factor I/C)
Species: Mus musculus
Database: TFLink, small-scale evidence

Targets (66):
- Hmga2 (high mobility group AT-hook 2): inferred by curator [TRED]; PMID 17202159
- Crygc (crystallin, gamma C): inferred by curator [TRED]; PMID 17202159
- Apoc3 (apolipoprotein C-III): inferred by curator [TRED]; PMID 17202159
- Tnc (tenascin C): inferred by curator [TRED]; PMID 17202159
- Sftpc (surfactant associated protein C): inferred by curator [TRED]; PMID 17202159
- Col2a1 (collagen, type II, alpha 1): inferred by curator [TRED]; PMID 17202159
- Akr1b7 (aldo-keto reductase family 1, member B7): inferred by curator [TRED]; PMID 17202159
- Hgf (hepatocyte growth factor): inferred by curator [TRED, TRRUST]; PMID 10860846, 17202159, 29087512
- Sftpb (surfactant associated protein B): inferred by curator [TRED]; PMID 17202159
- Fcgrt (Fc fragment of IgG receptor and transporter): inferred by curator [TRED]; PMID 17202159
- Csf1 (colony stimulating factor 1 (macrophage)): inferred by curator [TRED]; PMID 17202159
- Gabra6 (gamma-aminobutyric acid type A receptor subunit alpha 6): inferred by curator [TRED]; PMID 17202159
- Mdh2 (malate dehydrogenase 2, NAD (mitochondrial)): inferred by curator [TRED]; PMID 17202159
- Ada (adenosine deaminase): inferred by curator [TRED]; PMID 17202159
- Gfap (glial fibrillary acidic protein): inferred by curator [TRED, TRRUST]; PMID 17202159, 23832770, 29087512
- F7 (coagulation factor VII): inferred by curator [TRED]; PMID 17202159
- Skic2 (SKI2 subunit of superkiller complex): inferred by curator [TRED]; PMID 17202159
- Dspp (dentin sialophosphoprotein): inferred by curator [TRRUST]; PMID 22228435, 29087512, 22447851
- Ldhc (lactate dehydrogenase C): inferred by curator [TRED]; PMID 17202159
- Pdgfra (platelet derived growth factor receptor, alpha polypeptide): inferred by curator [TRRUST]; PMID 19752192, 29087512
- Myog (myogenin): inferred by curator [TRED]; PMID 17202159
- Slc2a8 (solute carrier family 2, (facilitated glucose transporter), member 8): inferred by curator [TRED]; PMID 17202159
- Pdgfa (platelet derived growth factor, alpha): inferred by curator [TRRUST]; PMID 19752192, 29087512
- B4galt1 (UDP-Gal:betaGlcNAc beta 1,4- galactosyltransferase, polypeptide 1): inferred by curator [TRED]; PMID 17202159
- Lcn8 (lipocalin 8): inferred by curator [TRED]; PMID 17202159
- Cyp2a5 (cytochrome P450, family 2, subfamily a, polypeptide 5): inferred by curator [TRED]; PMID 17202159
- Slc2a4 (solute carrier family 2 (facilitated glucose transporter), member 4): inferred by curator [ORegAnno, PAZAR, TRED]; PMID 17202159, 18971253, 26578589
- Nefm (neurofilament, medium polypeptide): inferred by curator [TRED]; PMID 17202159
- Ski (ski proto-oncogene): inferred by curator [TRED]; PMID 17202159
- Nr1h3 (nuclear receptor subfamily 1, group H, member 3): inferred by curator [TRED]; PMID 17202159
- Cyp1a1 (cytochrome P450, family 1, subfamily a, polypeptide 1): inferred by curator [TRED]; PMID 17202159
- Igfbp5 (insulin-like growth factor binding protein 5): inferred by curator [TRED]; PMID 17202159
- Mbp (myelin basic protein): inferred by curator [TRED, TRRUST]; PMID 1690988, 17202159, 29087512
- Fos (Fos proto-oncogene, AP-1 transcription factor subunit): inferred by curator [TRED]; PMID 17202159
- Htr3a (5-hydroxytryptamine (serotonin) receptor 3A): inferred by curator [TRED]; PMID 17202159
- Ccl2 (C-C motif chemokine ligand 2): inferred by curator [TRED, TRRUST]; PMID 17202159, 29087512, 11164890
- Alb (albumin): inferred by curator [TRED]; PMID 17202159
- Wap (whey acidic protein): inferred by curator [TRED]; PMID 17202159
- Mt1 (metallothionein 1): inferred by curator [TRED, TRRUST]; PMID 22228435, 17202159, 29087512, 11444530
- Pkd2 (polycystin 2, transient receptor potential cation channel): inferred by curator [TRED]; PMID 17202159
- Mapk3 (mitogen-activated protein kinase 3): inferred by curator [TRED]; PMID 17202159
- Il5 (interleukin 5): inferred by curator [TRED]; PMID 17202159
- Fam89b (family with sequence similarity 89, member B): inferred by curator [TRRUST]; PMID 9056636, 29087512
- Pomc (pro-opiomelanocortin-alpha): inferred by curator [TRED]; PMID 17202159
- Sod2 (superoxide dismutase 2, mitochondrial): inferred by curator [TRED]; PMID 17202159
- Sgca (sarcoglycan, alpha (dystrophin-associated glycoprotein)): inferred by curator [TRED]; PMID 17202159
- Apoa1 (apolipoprotein A-I): inferred by curator [TRED]; PMID 17202159
- Hbb-b1 (hemoglobin, beta adult major chain): inferred by curator [TRED]; PMID 17202159
- Gpam (glycerol-3-phosphate acyltransferase, mitochondrial): inferred by curator [TRED]; PMID 17202159
- Afp (alpha fetoprotein): inferred by curator [TRED]; PMID 17202159
- Plat (plasminogen activator, tissue): inferred by curator [TRED]; PMID 17202159
- Omp (olfactory marker protein): inferred by curator [TRED]; PMID 17202159
- Col1a2 (collagen, type I, alpha 2): inferred by curator [ORegAnno, PAZAR, TRED]; PMID 17202159, 18971253, 26578589
- Clu (clusterin): inferred by curator [TRED]; PMID 17202159
- Mdh1 (malate dehydrogenase 1, NAD (soluble)): inferred by curator [TRED]; PMID 17202159
- Myh11 (myosin, heavy polypeptide 11, smooth muscle): inferred by curator [TRED]; PMID 17202159
- Ifngr2 (interferon gamma receptor 2): inferred by curator [TRED]; PMID 17202159
- Runx2 (runt related transcription factor 2): inferred by curator [TRED]; PMID 17202159
- Col1a1 (collagen, type I, alpha 1): inferred by curator [TRED, TRRUST]; PMID 7768510, 17202159, 29087512
- Pklr (pyruvate kinase liver and red blood cell): inferred by curator [TRED]; PMID 17202159
- Mt3 (metallothionein 3): inferred by curator [TRED]; PMID 17202159
- Ncam1 (neural cell adhesion molecule 1): inferred by curator [TRED]; PMID 17202159
- Klf4 (Kruppel-like transcription factor 4 (gut)): inferred by curator [TRRUST]; PMID 25138274, 29087512
- Prg2 (proteoglycan 2, bone marrow): inferred by curator [TRED]; PMID 17202159
- Pah (phenylalanine hydroxylase): inferred by curator [TRED]; PMID 17202159
- Prl3d1 (prolactin family 3, subfamily d, member 1): inferred by curator [TRED]; PMID 17202159
